# PMC9314667-Table 1.xlsx-Regulons-SOX10 SOX10

Organism: Homo sapiens
Source: Enrichr library Rummagene transcription factors
Set type: gene sets mined from supplementary tables of open-access papers
Resource: https://rummagene.com/

Genes (587):
A2M, ABCB5, ABCD4, ACOT7, ACP5, ACP6, ACSL3, ADAM10, ADAM23, ADCY1, ADD3, AEBP1, AIF1L, AIM2, AIP, ALDH1A3, ALDOA, AMOTL1, ANGPTL2, ANK3, ANKH, ANO4, ANP32A, ANP32CP, ANXA6,
AP1S2, APC, ARHGAP15, ARHGAP4, ARHGEF9, ARL2, ARNT2, ARPP21, ARRB2, ART3, ASAH1, ASB9, ASRGL1, ATM, ATOX1, ATP1A1, ATP5MC2, ATP5PF, AVPI1, BAMBI, BCAN, BCOR, BDH2, BEST1, BEX4,
BHLHE41, BIN3, BLMH, BTBD3, CABIN1, CADM4, CAMLG, CAMTA1, CAPG, CAPN3, CAT, CCDC169-SOHLH2, CCDC43, CCDC51, CCDC77, CCDC91, CD70, CD74, CD9, CD96, CDC42SE1, CDH19, CDK5R1, CELF2, CELSR2,
CEP350, CHCHD6, CHD6, CHD7, CHST11, CHSY1, CITED1, CLCN5, CNN3, CNP, CNPY2, COL11A1, COL19A1, COL4A2, COL9A3, COMMD3, COX17, COX6B1, COX7A2, COX7A2P2, COX7C, CPA2, CPEB1, CPM, CPN1,
CPVL, CRISPLD1, CRYAB, CSGALNACT1, CSK, CSPG4, CTBP2, CTNNB1, CTNNBIP1, CTSH, CUEDC2, CUTC, CXXC5, CYB5R1, CYP27A1, CYTH3, CYTL1, DAAM1, DAAM2, DBP, DCPS, DCT, DDIT4, DDT, DDTL,
DDX1, DDX59, DHCR24, DHRS3, DIPK1C, DLX5, DNAJC18, DPAGT1, DSTYK, DTNB, DUSP4, DUSP6, DUT, DYNC1I1, EDNRB, EGR1, EHBP1, EHD3, EHHADH, EIF1AX, EIF1AY, EMP2, EPHA3, EPHB4, ERBB3,
ERC1, ERI3, ESRP1, ETV4, FABP6, FABP7, FAM161A, FAM162A, FAM167B, FAM53B, FARP1, FBXO7, FCER1G, FCGR2A, FCMR, FCRLA, FDFT1, FEZ1, FGD4, FIP1L1, FLRT3, FMN1, FNBP1L, FOS, FRMD4A,
FRMD4B, FRZB, FST, FTH1, FXYD3, FXYD6, FXYD6P3, FYN, FZD3, GABARAPL2, GAS7, GATAD2B, GFPT2, GHITM, GJB1, GLDC, GLMP, GNAS, GNG4, GNPDA1, GOSR1, GPC6, GPM6B, GPNMB, GPR137B,
GPR19, GPX3, GRIK2, GSN, GSTM4, GSTO1, GTF2A2, GTSF1, GYPC, H1-3, HAPLN1, HAPLN3, HDAC5, HERC1, HIVEP3, HLA-DMB, HLA-DQA1, HLA-DQA2, HLA-DRA, HLA-DRB1, HLA-DRB3, HLA-DRB4, HLA-DRB5, HMCN1, HMG20B,
HMGCR, HMGCS1, HMOX2, HNRNPF, HPS4, HPS5, HR, HRK, HSD17B10, HSP90AB1, HSP90AB3P, HUWE1, ICA1, ID2, ID3, IFNGR2, IFT81, IFTAP, IGF1R, IGSF3, IGSF8, IL11RA, IL12RB2, IL13RA2, IL16,
IMMP2L, IMPA2, INPP5F, INTS3, IRF4, IRS2, ITGB8, ITPK1, ITPKB, IVNS1ABP, JAM3, KAT2B, KBTBD3, KCNAB2, KCTD20, KIAA0040, KLF9, KLHL24, KRAS, KRT14, LARGE1, LCOR, LDHB, LGALS3, LGMN,
LIMD2, LMBRD1, LMCD1, LOXL3, LOXL4, LRATD2, LRP6, LRRC28, LSAMP, LY6E, LYPLA2, LZTS1, LZTS2, MACO1, MAF, MAGED2, MAP2K6, MAPK3, MARCKSL1, MAZ, MBP, MBTPS2, MC1R, MCAM, MCC,
MCF2L, MDFI, MDH1, MDK, MEF2C, MEOX2, MEST, MEX3A, MFGE8, MIA, MID1IP1, MINDY2, MITF, MLANA, MLLT11, MLXIP, MMP8, MMS19, MNS1, MORF4L1, MOSMO, MOSPD2, MPZ, MRAS, MRPL43,
MRPS11, MRPS6, MTAP, MTFMT, MXI1, MYH10, MYLIP, MYO1E, NAA38, NAB2, NCALD, NCK2, NCKAP5, NDE1, NDN, NDRG2, NDUFC1, NEDD9, NEO1, NES, NFATC2, NFKB1, NFYC, NGFR, NHSL1,
NKAP, NPAS2, NR4A1, NR4A2, NRP2, NUDT4, OAF, OAT, OSBPL9, OTUD7B, PAG1, PARD6G, PCDH1, PCDHA10, PDCD4, PDE4DIP, PDHA1, PEMT, PEX11A, PGM1, PHACTR1, PIGF, PIK3R3, PIR, PLEKHB1,
PLEKHH2, PLEKHO2, PLP1, PMP22, POGZ, POLB, POLR3G, POU3F2, PPFIA1, PPFIBP1, PPP4R2, PRB1, PRB2, PRB3, PRB4, PRDX1, PRELP, PREX1, PRH1, PRH2, PRKAG1, PRKAR1A, PRKAR2B, PRKCZ, PRKD3,
PTCH2, PTPRS, PTPRZ1, PXYLP1, QDPR, QPCT, RAB17, RAB33A, RAB38, RAB3A, RAB4A, RAB5B, RAMP1, RASSF8, RBBP4, RBPMS2, RCAN1, RFX5, RGS10, RHOQ, RLBP1, RNASEL, RNF125, RNF13, RNF157,
ROPN1, ROPN1B, RPGR, RPL26, RPL26L1, RPS4X, RPS6KA2, RPS6KA3, RPS6KA5, RRAGD, RTKN, RUNX3, RXRG, S100A1, S100A4, S100B, SASH1, SAT1, SCARB1, SCD, SCFD2, SCRN1, SDC3, SDCBP, SDF2L1,
SDHC, SEMA6A, SERINC5, SERPINE2, SESN3, SGCD, SGK1, SH3PXD2A, SH3YL1, SHC4, SHISA4, SHROOM2, SHROOM4, SLC1A4, SLC23A2, SLC24A1, SLC25A4, SLC26A2, SLC27A1, SLC37A4, SLC43A3, SLC7A5, SLCO4A1, SLCO5A1, SNCA,
SNX1, SOBP, SOHLH2, SORBS2, SORBS3, SORD, SORT1, SOX10, SOX11, SOX2, SOX5, SOX6, SPACA9, SPARC, SPATA13, SPRY2, SPRY4, SPSB1, SPTBN1, SRBD1, SREBF2, SRPX, ST13, ST13P4, ST13P5,
ST3GAL4, ST3GAL6, ST6GAL1, ST8SIA1, STIM2, STXBP6, SULT2B1, SUPT6H, SYAP1, SYN3, SYT11, SYTL5, TAB3, TBCA, TCF7L2, TESK2, TET1, TFAP2A, TFAP2B, TFB1M, TFF2, TGFA, THEM4, TIMP2, TIMP3,
TINAGL1, TMC6, TMEM229B, TMEM97, TMEM98, TMOD2, TMPRSS5, TMTC2, TNFRSF19, TNRC6B, TP53, TPD52, TRAF5, TRAPPC4, TRIB2, TRIM2, TRIM9, TRPM3, TRPV4, TSC22D3, TSHZ2, TSPAN13, TSPAN3, TSPAN7, TTC39A,
TTLL1, TUBB2B, TULP3, TXLNG, TYR, UBB, UBL7, UBXN2A, UGDH, ULK4, USF2, USP11, USP53, USP8, USP9X, UXT, VGF, VPS11, VSNL1, WARS1, WDR72, WNK4, WWTR1, YBX1, ZC3H13,
ZCCHC24, ZEB2, ZFP42, ZKSCAN1, ZMYM2, ZMYM5, ZNF22, ZNF362, ZNF503, ZNF518B, ZNF704, ZNF706

Study: PMC9314667
